Aspergillus novofumigatus IBT 16806: curated Gene Ontology annotations
Source: UniProt-GOA
Evidence codes: IDA direct assay

geranylgeranyl diphosphate synthase activity (molecular function, GO:0004311)
- nvfB (DMOA farnesyltransferase nvfB): enables, IDA (part of novofumigatonin biosynthetic process; has input 3,5-dimethylorsellinate; has input 2-trans,6-trans-farnesyl diphosphate(3-); has output (3R)-farnesyl-2,3,5-trimethyl-6-oxido-4-oxocyclohexa-1,5-diene-1-carboxylate) PMID:29968715

ketoreductase activity (molecular function, GO:0045703)
- nvfG (Ketoreductase nvfG): enables, IDA (part of novofumigatonin biosynthetic process; has output CHEBI:167688) PMID:29968715

methyltransferase activity (molecular function, GO:0008168)
- nvfJ (Asnovolin E/Chermesin D methyltransferase nvfJ): enables, IDA (part of novofumigatonin biosynthetic process; has input CHEBI:156464; has output CHEBI:167691) PMID:29968715; enables, IDA (part of novofumigatonin biosynthetic process; has input CHEBI:167909; has output CHEBI:167685) PMID:29968715

monooxygenase activity (molecular function, GO:0004497)
- nvfK (FAD-dependent monooxygenase nvfK): enables, IDA (part of novofumigatonin biosynthetic process; has input (3R)-farnesyl-2,3,5-trimethyl-6-oxido-4-oxocyclohexa-1,5-diene-1-carboxylate; has output CHEBI:167682) PMID:29968715

oxidoreductase activity (molecular function, GO:0016491)
- nvfE (Fumigatonoid B endoperoxide isomerase nvfE): enables, IDA (part of novofumigatonin biosynthetic process; has input CHEBI:167688; has output CHEBI:167689) PMID:29968715
- nvfI (Fe(II)/2-oxoglutarate-dependent dioxygenase nvfI): enables, IDA (part of novofumigatonin biosynthetic process; has input CHEBI:156459; has output CHEBI:167687) PMID:29968715
- nvfF (Fe(II)/2-oxoglutarate-dependent dioxygenase nvfF): enables, IDA (part of novofumigatonin biosynthetic process; has input CHEBI:167689; has output CHEBI:156460) PMID:29968715
- nvfH (Chermesin D/asnovolin J monooxidase nvfH): enables, IDA (part of novofumigatonin biosynthetic process; has input CHEBI:156464; has output CHEBI:167909) PMID:29968715; enables, IDA (part of novofumigatonin biosynthetic process; has input CHEBI:167683; has output CHEBI:156459) PMID:29968715
- nvfC (Asnovolin H dehydrogenase nvfC): enables, IDA (part of novofumigatonin biosynthetic process; has input CHEBI:156465; has output CHEBI:156464) PMID:29968715
- nvfM (Asnovolin J 5',6'-dehydrogenase nvfM): enables, IDA (part of novofumigatonin biosynthetic process; has input CHEBI:167685; has output CHEBI:156459) PMID:29968715; enables, IDA (part of novofumigatonin biosynthetic process; has input CHEBI:167691; has output CHEBI:167683) PMID:29968715

polyketide synthase activity (molecular function, GO:0016218)
- nvfA (Non-reducing polyketide synthase nvfA): enables, IDA (part of novofumigatonin biosynthetic process; has input acetyl-CoA; has input malonyl-CoA; has input S-adenosyl-L-methioninate; has output 3,5-dimethylorsellinate) PMID:29968715

racemase and epimerase activity (molecular function, GO:0016854)
- nvfD (Alpha/beta hydrolase nvfD): enables, IDA (part of novofumigatonin biosynthetic process; has input CHEBI:167687) PMID:29968715

terpene synthase activity (molecular function, GO:0010333)
- nvfL (Asnovolin H synthase nvfL): enables, IDA (part of novofumigatonin biosynthetic process; has output CHEBI:156465) PMID:29968715

novofumigatonin biosynthetic process (biological process, GO:0140782)
- nvfL: acts upstream of or within, IDA PMID:29968715
- nvfJ: acts upstream of or within, IDA PMID:29968715
- nvfK: acts upstream of or within, IDA PMID:29968715
- nvfG: acts upstream of or within, IDA PMID:29968715
- nvfE: involved in, IDA PMID:29968715
- nvfI: acts upstream of or within, IDA PMID:29968715
- nvfB: acts upstream of or within, IDA PMID:29968715
- nvfA: acts upstream of or within, IDA PMID:29968715
- nvfF: acts upstream of or within, IDA PMID:29968715
- nvfD: acts upstream of or within, IDA PMID:29968715
- nvfH: acts upstream of or within, IDA PMID:29968715
- nvfC: acts upstream of or within, IDA PMID:29968715
- nvfM: acts upstream of or within, IDA PMID:29968715
